Organism: Drosophila melanogaster
Source: FlyEnrichr library GO Biological Process 2018
Set type: genes annotated to a Gene Ontology biological process

Genes (63):
Acf, asf1, Caf1-105, Caf1-180, Caf1-55, CG5815, cid, Df31, Hira, His3, His3:CG31613, His3:CG33803, His3:CG33806, His3:CG33809, His3:CG33812, His3:CG33815, His3:CG33818, His3:CG33821, His3:CG33824, His3:CG33827, His3:CG33830, His3:CG33833, His3:CG33836, His3:CG33839, His3:CG33842,
His3:CG33845, His3:CG33848, His3:CG33851, His3:CG33854, His3:CG33857, His3:CG33860, His3:CG33863, His3:CG33866, His4:CG31611, His4:CG33869, His4:CG33871, His4:CG33873, His4:CG33875, His4:CG33877, His4:CG33879, His4:CG33881, His4:CG33883, His4:CG33885, His4:CG33887, His4:CG33889, His4:CG33891, His4:CG33893, His4:CG33895, His4:CG33897, His4:CG33899,
His4:CG33901, His4:CG33903, His4:CG33905, His4:CG33907, His4:CG33909, His4r, Iswi, mil, Naa60, Nap1, Nasp, P32, XNP

Gene list: nucleosome assembly (GO:0006334)
